Transcription factor: RAX2 (retina and anterior neural fold homeobox 2)
Species: Homo sapiens
Database: ChEA3 tissue library, lymphatic
Content: genes co-expressed with the factor in samples of this tissue

Co-expressed genes (300):
TRIM71, MKRN5P, RNF223, HCAR1, AC074141.3, OFCC1, SH2D6, HYAL4, USP9YP3, RP11-386I23.1, RP11-30L15.4, RP11-597D13.7, MIA2, RP11-322D14.1, PCNPP1, AMD1P4, ZNF440, AC005281.1, CLDN20, RP11-570L14.1, PANO1, ASB14, SLC60A2, SLC30A2, ZNF562,
RPL32P3, RP5-1049G16.4, BNIP3P28, CCSER1, UPK3B, ANGPT4, FAM181B, RNF222, GPLD1, P2RX3, CEACAM22P, VSX1, C10orf53, ZNF681, UGT8, SLC18A1, AC005752.10, LRRC18, HNRNPA3P15, RP5-1000K24.2, ZNF66, ATP5MGL, ODCP, CDKL5, PSMD10P1,
COA1, VRTN, LRRC19, RP11-401N16.2, RP11-266I3.1, EFCAB5, RP11-307A17.2, MGAT4EP, TMPPE, HYKK, SLC5A5, CHD2, RBMY2FP, RPL7AP10, STPG1, USF3, ZNF486, ECT2L, ARHGAP42P5, MYLK3, AC063976.7, YWHAQP5, KRR1P1, CA6, KIF6,
PRSS40A, TMEM52B, RP11-428G5.7, HNRNPA1P49, AP000705.8, RP11-99A14.1, TDRD12, ARRDC5, TMEM78, MINAR2, VILL, MEIOC, RP11-368M16.3, SHISAL2A, CCDC62, PTH2R, RP11-438J1.1, UNC13C, CCT6A2P, ZNF284, FTLP10, AC012513.4, FOXL2NB, ELF5, PNLIPP1,
GSTT4, NUCLEOLINP1, SLC13A4, FARP2, METTL21A, AC073333.1, BBIP1, AP1S3, PRMT8, RP4-604A21.1, RP11-114G11.3, PNPLA5, OR52U1P, ZIK1P1, ZNF721, AGBL4, FAM221B, CHRM5, SMTNL1, AF111168.1, ZNF490, SLC28A2, RP11-383F6.1, AC013429.5, CATSPERG,
RAB5CP1, TMPRSS11BNL, NIPAL3, MBNL3, SLC14A2, NPAP1P2, HNRNPA1P3, NPAP1, POU5F1P6, CYP4F8, DUSP28, LRCH1, FOXI3, ART1, RBBP8P1, IZUMO2, RP11-829H16.5, TMEM45B, CTC-512J12.7, STK31, RP11-267N12.2, TM4SF20, RP11-294O2.1, PDE6A, CTB-167G5.6,
LTV1P1, RRP8, RP11-420K14.3, ZNF506, SLC60A1, DPPA3, RPS3P2, UPF3AP3, FAM193A, RP11-300D11.3, RP11-33O4.2, MAS1, POU5F2, OR6K1P, LRRTM4, PLEKHD1, AKR1B15, RP11-44D5.1, OR10AE1P, RP11-77H9.1, EP300, TARM1, CTD-2521M24.4, KLC3, RPL23AP35,
NDUFB5P1, MTCO3P21, PPP1R27, MTND4P23, MEGF11, AC013267.1, RP11-462B18.1, ZNF292, AC008686.1, RP13-130D24.1, ZNF737, NR2E1, RP11-708L7.9, PABPC1P1, IGFL2, MTND3P1, SYNRG, KRT8P34, ASB4, ATP8A2P3, CTBP2P4, RP1-27O5.3, CTD-2349B8.1, NONOP2, HSF5,
TRIM33, HMGN1P36, CH17-60O17.11, IGHVII-44-2D, RP11-718B12.5, CTD-2542C24.2, CYCSP55, RP3-391O22.3, SEBOX, CEP192, RPS20P15, MTCO1P11, RP11-484L7.2, KCNV1, HMGB1P14, HAP1, FITM1, ZNF826P, TUBB4BP2, SUN3, TAMM41, ZNF738, ZNF430, TNRC6B, LHX4,
CYP2B7P, NUTM2G, TAS2R30, BRD10, RPS15AP10, AMT, AP003068.18, SUCLG2P4, AANAT, RUBCN, RP11-123C21.2, SUMO2P10, POM121L7P, AK3P3, ARHGAP19-SLIT1, RP5-1073F15.1, PCDHA10, TMEM105, UBE3D, MOBP, ZNF157, RGS17P1, NCMAP, AL365202.1, GS1-124K5.10,
RP1-223H12.5, NBR2, TRAJ4, KCTD18, AC006195.2, CARINH, EIF2S2P5, EBAG9P1, CTB-10G5.1, BLACE, UNK, ARID1B, KNOP1P2, CTA-246H3.11, GALR1, ZNF365, CIBAR2, OR8S1, ZCCHC7, CHRNB3, MAGEA8, ZNF445, C1orf141, ARFGEF2, GPR25,
EIF4A2P2, ZNF92, RP11-883G10.1, ENPP7P8, AC011742.3, MIPEPP1, HTN3, NIPAL1, METTL22, AC004953.1, ZSCAN10, TBX4, TRAJ17, XKR9, INTS6, PAIP1P1, MRPS17P1, DEPDC5, SETX, STX8P1, ZNF85, SPDYE3, KLF3P1, IREB2, TDRD1
